Gene set: somite 25
Species: Danio rerio
Database: FishEnrichr library Phenotype GeneRIF Predicted zscore
Set type: genes predicted for the term from their co-expression with genes already linked to it

Genes (30):
adcyap1b arxa ascl1a ccdc28b dla dmrta2 dpysl3 draxina dyrk2 ebf2 emx2 fgfrl1b flot2a foxg1a galr2b hsp70.3 hsp90aa1.2 kcnip3b ldb2a lmx1bb mul2 nes notch3 nr2e1 nrarpb
rxfp1 sim1a sox9b sp9 zbtb33
